# synaptic vesicle budding from presynaptic endocytic zone membrane

Organism: Homo sapiens
Source: Gene Ontology annotations
Aspect: biological process
Evidence codes: IBA biological aspect of ancestor

Evagination of the presynaptic membrane, resulting in the formation of a new synaptic vesicle.

Genes annotated directly: involved in, IBA (5):
DNM3, MX2, DNM1, MX1, DNM2

Further genes annotated to more specific terms (5):
AP3B2, AP3D1, AP3M2, AP3S1, AP3S2

Identifier: GO:0016185
Synonyms: synaptic vesicle budding from pre-synaptic membrane; synaptic vesicle budding involved in synaptic vesicle endocytosis
Parent terms: is a synaptic vesicle budding; part of synaptic vesicle endocytosis
Child terms with annotated genes: synaptic vesicle coating (5)
